Organism: Gallus gallus
Source: Gene Ontology annotations
Aspect: molecular function
Evidence codes: IEA electronic annotation

Genes annotated directly (2):
- MLLT3 (MLLT3, super elongation complex subunit): enables, IEA
- YEATS4 (YEATS domain containing 4): enables, IEA

GO term: histone H3K27ac reader activity
A histone reader that recognizes a histone H3 acetylated at lysine 27.
Identifier: GO:0140119
Parent terms: is a histone H3 reader activity
